CORL88
Homo sapiens, Harmonizome dataset CCLE Cell Line Gene Expression Profiles

disease: carcinoma, lung small cell (Cell Line Ontology, CLO_0002594)

Set type: cell line
Association: gene-cell line associations by differential expression of gene across cell lines
Measurement: gene expression by microarray

High expression (650):
RGR, SAXO1, ENO1-AS1, TMEM201, NTF3, SMC2, MTOR, TARDBP, FRK, SPEN, INIP, ZNF708, PHF2, PUM1, EXOSC10, TEX55, RNF183, CLSPN, PARK7, AK9, SLC25A33, PER3, MAGOHB, SPEN-AS1, AHI1-DT,
HSPB9, CEP104, LOC100130219, NELL1, TAS2R8, SNIP1, WRAP73, INPPL1, CTNNBIP1, URB2, NSD3, LOC284950, IFT38, RMI1, MT1F, GARRE1, ZMAT4, ELF2, ZNF483, LOC100506207, SH3GL2, NIPBL, CASZ1, SPMIP6, DNALI1,
DYNC2I2, RIT2, RLN1, CIBAR1-DT, PROSER3, SF3A3, LRRC47, ASB16-AS1, CACNA1A, NOVA1, DEUP1, ZNF345, ZNF254, ZNF681, LOC728024, GRIN2C, ZNF585A, PEX14, ZNF571, IQCC, LOH12CR2, EPC2, AGO3, INO80E, ZFP14,
CAMK1D, ZNF260, PPIEL, MANEAL, CFAP276, NPTX1, MEAF6, RAD1, ZNF850, USP37, PHF13, LOC100506851, LOC100505851, SCN2A, KCNH8, LHX2, MTF1, SMIM12, RBBP4, LZIC, DDX5, PDCL, TMEM207, GNB1, ATP4A,
DNAJC16, LOC283070, DAOA-AS1, SPATA33, TAS2R10, CREBL2, CBFA2T2, DRC1, SYT4, EXO5, CEP162, S100PBP, BRD3, KIAA2013, LOC100128554, CIMAP3, ACRV1, TYMSOS, C2CD5, POLR2I, CFAP43, ZNF738, CENPS, SMYD3, NLN,
GCM1, GADD45G, NPHP4, CDCA8, ADAT1, MAK, TXLNA, TIGD3, RELCH, ZNF75A, CMIP, YRDC, RALGPS1, TENT4A, ZBTB8B, DDHD2, FSIP2, MARCHF6, ZFP69, MYCL, GHRH, NDUFS5, CXXC4, PROX1, HOXB5,
PIH1D2, DFFB, C1orf122, PATE2, RNF133, RLF, TRIT1, CCDC40, ASCL1, FRAS1, MDH1B, BAG5, ZNF24, LOC100506730, ZFP69B, RASL11B, ZDHHC15, LINC00242, CACFD1, AGO1, ZNF684, GPR6, DPY19L3, MAPK8, ZNF607,
SUDS3, IL17A, OSCP1, AIRIM, RAB12, MED29, MTMR9LP, ZMPSTE24, SIAH1, EFHC1, FAM117B, RPTOR, SPZ1, RNF186, NCALD, NKAIN2, HFM1, SCN3A, PTAR1, CCNE2, ZSCAN20, IFT80, ZNF10, UBE4B, H1-5,
SLC35D3, NEXMIF, OTULINL, ZBTB35, NOL4, PCDHB4, DPF1, ZBTB6, ACVR2A, ZNF100, ARID1B, ZBTB1, RAB2B, SALL3, ZFP30, EFR3B, TMEM61, NCBP1, SLC36A4, PDIK1L, GKAP1, LINC00339, SEMA6D, ADGRV1, MORN5,
STYK1, DPH7, CADPS2, PRR18, PHF8, ZNF572, ZNF507, SOCS4, LOC100129617, SATB2, CLDN5, GRP, WNK3, TJP2, LINC00526, FARP2, CER1, RFX4, LSM1, MFSD2A, RPRM, RNPS1, FAT3, ANKRD65, GRIN3A,
BEND3, EID2B, H2BC17, ING1, FBXO43, NEB, YTHDC1, DYDC1, MACF1, HSBP1, LSM14A, LOC100507353, DROSHA, RUNDC1, ZBTB18, LYG1, RHNO1, ADAMTSL2, RRH, MS4A8, BSDC1, PPIE, OPA1, C1QTNF3, H2AC16,
ZNF490, ZNF420, MYRIP, RNF182, CALML3, CABP4, ARHGAP44, EMSY, NECAB1, ENTPD2, RAP2A, DYNLRB2, LGALS14, LIFR, GPATCH8, RBM14, IRAK1BP1, BAZ2B, EPB41, MAGEC1, IFT70A, ANKRD17, SLC9B1, HNRNPL, KIAA0232,
CA6, KIAA0087, CASTOR3P, SPAG16, ZDHHC13, ZNF567, PHACTR4, REV3L, MCF2L2, DBH, ANK2, RIMS2, RPA2, OARD1, PCDHB12, ZNF559, CNKSR3, CISD2, ZNF664, CAMTA1, AKIRIN1, BMP8A, FAAH2, KCNA1, LNX2,
MROH1, ZNF30, ZFP37, NMNAT1, SBK1, FAM76A, CCDC30, SFTA3, GNL2, GP2, CCP110, PPP1R36, SHISA8, SCN11A, ARF5, ZNF829, MARCHF11, RTL6, ZNF570, SV2B, ALMS1, FSD1L, ASH2L, JHY, PDSS2,
LOC646903, LINC00261, LOC647323, STK33, LOC100505920, NWD2, ARMC2, CAP1, VPS37C, ST18, CA5A, GFOD3P, CNTNAP2, PTH2R, RSPH1, CARD18, RICTOR, TIGD7, LOC400654, PIP4P1, EXOC5, SLC25A5-AS1, PDCD6, LOC100506473, ZNF252P,
RAD23B, MIAT, EPHB1, SCGN, LCN15, FBXW2, OTUD3, ARHGAP39, DYDC2, TBCB, HACE1, BEST3, RBBP8, ING4, AK7, CSTPP1, ECRG4, TFF3, ZNF91, SLC25A34, LRRCC1, LOC100132356, PHIP, CELF4, ICE1,
CDKN1B, CFAP91, SLC7A9, ASRGL1, TMEM67, CDK19, LOC100507501, MRFAP1L1, TERB2, GNG4, DPP10, PGAM2, DYNC1LI2, FLJ22184, TEX29, TP53BP2, HSD17B6, ESPN, EPHA7, WDR70, MYO3A, LOC100505666, BSPRY, LOC645321, HOXA-AS3,
SRM, SMC5, SLC12A5, ZNF500, LOC284648, CFAP61, RAD51AP1, AHI1, DBH-AS1, ADCYAP1, SLC26A7, CSRNP3, KLK12, GPATCH1, CCSER2, ASXL3, SERGEF, NUP155, CUTA, CCNT2, E4F1, CEL, STMN1, SEC11C, VPS13A,
FAM161A, CCDC77, YTHDF2, DGKB, MICAL2, LOC401176, BORCS5, ZNF606, PACRGL, LINC01549, AFG2A, PPP1R3E, ARID1A, TMEM176A, CIROZ, RIMOC1, KLHL41, TRIM37, PCSK2, MASP2, LOC100507670, PON1, ADGRB3, KLHL32, DERA,
REV1, MDC1, LOC100506124, CASP8AP2, IPPK, FAM3B, RAB3IP, WDTC1, TRAF3IP2-AS1, HCG27, MAD2L2, NKX2-1-AS1, RGL3, BTBD3, DCUN1D2, USP20, HOXB8, ADAMTS18, TESMIN, TMEM230, TRNAU1AP, DNAJC3-DT, LY6G5C, CHD7, RGS7,
TAL2, ZNF493, DIRAS2, SOX4, C9orf72, LOC283588, PLXNA2, FAM167A-AS1, P2RY14, KCNB2, CDH18, C2orf15, ERICH5, BRICD5, HABP2, PRPF4, KCTD16, SEC14L5, OR2B6, CAMSAP1, ARID4B, BMP8B, LOC100507547, MSH2, DOLPP1,
FIG4, CXCL13, CDKN2B-AS1, IQUB, MCUR1, CDK5RAP2, UPF3A, KCNMB2, CACNA1E, ZNF527, MT3, FAM184A, SESTD1, SPOPL, DOK6, AMN1, SAXO5, CA8, XKR6, ZNF436, SLC25A29, TAGLN3, OLIG3, PPP6C, UBE2U,
SAFB2, OVOL2, BRD3OS, SRSF5, DCAF12L2, AKR1C2, MARCKSL1, ODAD3, SNRNP40, SYT1, KLHL2, KDM5A, SETBP1, GUSBP1, ZFHX3, CLDN18, LIN28A, CALCA, SDK2, ZNF43, H2BC21, ZNF793, MACO1, TSPAN11, LRRC14,
SPDYA, GSE1, DNAL1, HNRNPK, CFAP95, RETREG1, SLC71A2, ENKD1, SLC38A12, ZNF678, UBN2, KATNAL2, P2RY12, ZNF135, SLCO1A2, MT1X, PRMT8, RIMKLA, KLK15, CHST1, CENPF, SYCE2, KIF1B, WNT11, MBIP,
ZNF785, ABLIM2, CDH12, ADD2, HUWE1, TSPYL4, GNA11, DNAH5, C12orf42, TCERG1L, COL22A1, NUDC, FBXO45, KCNH7, KCNG3, SCGB1D2, GUSBP5, PAK5, MATCAP1, MARK1, GPR19, LMO3, KATNIP, MYLIP, PRELID3A,
ADCY5, PSENEN, BSN, IGFBP5, BRD7, KANSL1, RTBDN, EIF4EBP1, RTN3, SMPD3, PHOSPHO2, COL2A1, SDHAF2, CEP57L1, MAP10, CCDC34, DNAJB8-AS1, CTCF, ATF7IP, TFCP2L1, LRGUK, MCF2L-AS1, CIMIP2C, CPSF7, CHD6

Low expression (627):
ICMT, CA7, MPST, OR2C1, PYDC1, REN, SLC13A4, PRSS33, RTP3, LOC100507530, TULP2, TBC1D26, CEBPE, BTF3P11, ALDH4A1, ADGRB1, HMGXB3, CCL2, TGM7, NLGN2, KRT10, FEZ2, AMPD2, RSAD1, ERCC2,
POLDIP2, OGFR, MRPL22, TMEM59L, PLIN4, SCGB2A2, LY6E, RNH1, NPVF, PAXX, MYH9, FOXP3, RILP, SCARF1, STARD3, CLCF1, MYBPC1, SAMD11, PTH1R, TMEM120A, HVCN1, NDUFAF1, PPP1R9B, XPNPEP1, POFUT3,
PDK2, PML, UBQLNL, ERF, HLA-F-AS1, RGS8, KRT10-AS1, RPS14, SAR1A, VPS18, H1-9P, NCOR2, FLYWCH1, VEGFA, YME1L1, RGS19, PPM1F, PTDSS2, FNDC1, KRT14, MAPKAPK3, DKKL1, TCTN3, SEC24A, AP2B1,
CPNE6, MTNR1B, INSL3, LOC338963, PLEKHO2, LZTR1, DESI1, CACNG4, IGHV1-2, STIM1, NAB2, AMBN, MPP2, MON1A, SLC11A1, GLUD2, COMT, TRAF3, DAP3, ZYX, PXK, MGAT5, RHOG, HRC, FHIP2B,
BCL2L13, RAB18, ICOS, OR1G1, TSLIG3A, TPRA1, IL1RAP, ARHGEF10L, C20orf141, LOC100286925, LOC100507221, LRRC3, KCTD11, GLB1, CDAN1, CD99, CCL21, HARS1, RPL10L, ZNF804B, OAF, ZDHHC16, KCNQ1DN, PPP1R15A, RILPL2,
VRTN, OXA1L, PCDHA5, MYBBP1A, GPR4, NRXN2, TPT1, TST, RPL22, MICALL1, RACK1, EHD1, FEZ1, SPON2, OMA1, DNAH2, GALK1, LOC100128164, FBXO44, SPATA31E1, LOC100129476, MRPL24, GM2A, EXOSC1, FOXS1,
SOCS3, PBX2, LSM11, COL26A1, UNC119, EVX1, FLJ32790, IL24, CELA3B, PORCN, GSTK1, ASPDH, LOC100505870, MKNK1, MYL7, NCOA4, PIP4K2B, DECR2, PNPLA5, LOC100505727, PPARD, EMC7, PLEKHA8, FABP4, MRPL32,
SMIM21, KIR2DS4, GLRX, OR4D1, SLC25A28, SLC12A4, SP110, PRNP, STX10, IL19, CTNNA3, SLC5A5, TEX56P, SNX18, HDAC11, ADCY7, XYLT2, CAPN13, LHX9, LYNX1, TCF15, RRBP1, RGS14, MRPS5, LAMA3,
LMAN2, LOC284600, CHD5, TRMT2A, RELB, POLL, INPP5A, PRRG3, PLPPR3, KLK5, EVI5L, TICAM1, TRIM29, KIAA1191, LY6G6C, IMP4, PDIA3, MESP2, AATF, MLNR, FURIN, C1QTNF1, EVA1B, PFN1, APOBEC3D,
NUDT17, CALHM3, LOC100507403, COLCA1, UBE2G1, REX1BD, COX6A2, SLC22A13, SYT15, SPRYD3, TAP2, ATP11C, KCNQ1, PSMD13, DENND6B, TMEM43, TMSB4Y, CNTN1, SNU13, ACOT7, DOK4, ARC, WDR4, CRTAP, PSMD3,
NPPC, AGRN, LINC00612, LILRB4, RXRA, ARHGAP23, HBM, PAX8, TEFM, OXER1, OR7A17, PRAP1, CLTB, LINC01558, UBA5, LCAT, ARL8B, FAM238C, CIDEC, PIEZO1, DNAH1, LENEP, TXNRD2, CTSD, BTG4,
ESPNL, TMEM121, PHYKPL, NPM3, DEFB125, LINC01547, UBXN8, IRAK2, UROS, PRX, GHSR, RBP3, PPP3CC, EDEM1, PHF24, KRT9, ALDH18A1, MCU, TBC1D9B, MAPK14, PLXNA4, GYS1, AVEN, NRBF2, MMEL1,
CES3, SRA1, TYMP, HK2, DUSP14, DUOXA1, NPBWR1, AUP1, CARM1, ENTREP3, C16orf78, APOC3, RNF216, JADE2, FNDC9, CHRNA4, MPDU1, ADAM15, OR10A4, DACT3, LACTB, PCSK6, MFGE8, WDR41, TNIP1,
OTUD5, TP53I13, KRTAP10-11, SPEG, VSTM4, SEPTIN6, PHYHIP, HELZ2, PPM1J, TBX20, MYL3, SDF2, NOS2, DDIT4, CSHL1, TMEM161A, EPHA3, IQSEC2, CHRNE, TAF1B, SHISA5, C9orf50, S100A11, SMOX, LOC100507507,
PHYHD1, POU2AF2, PID1, NME4, NSMAF, NBPF3, RHBDF2, PTCRA, GJA3, SHBG, HOXB13, DCST1, LMF1, PCBD2, SDS, CAT, FAM114A2, NKPD1, CERS2, FCER2, HAPLN4, C16orf82, L3HYPDH, ADAMTS8, TMEM150A,
GPIHBP1, AZU1, STARD8, ARID5B, TALDO1, ACBD5, SH3RF2, HDAC7, EDN2, RHOD, NKX3-1, FKBP11, CSH1, ABHD15, LASP1, RNASE1, ADD3, TRIM21, HEXB, P4HB, ERCC8, FNDC11, CDC42EP2, CDKL1, TVP23C,
C1orf159, LOC100506371, KIR3DL2, SCYL1, MDGA1, FLT3LG, REST, SBSN, GFAP, DAGLB, TMEM160, CREB3L2, IL17RC, HSCB, IL1RAPL2, CREB3L3, IL22RA1, VWA8, GALT, HAGHL, MAP3K6, EXT2, ANKRD55, P4HA1, IFFO2,
SEC13, RMDN3, ETFA, CD8B, LOC100507156, IL1B, ETV3, CCDC6, GJD3, POFUT2, INO80, ACTB, NFKB2, CRLF1, SNHG29, CLPX, JAK3, YIPF2, IGLV2-14, RPLP2, CLEC10A, GSTO1, EPCIP, ALDOA, NTSR1,
SEC61A1, FREY1, SLC27A1, GNB1L, GTF2E2, RAB24, SEC24C, XAF1, BLVRB, CLPTM1, SLC13A2, CNN2, RALB, KLHL40, AGER, CACNA1H, ACTN3, TUBGCP2, ZFP64, ST6GALNAC6, KIAA0040, PRELID1, HPS6, PLK3, PCTP,
KRABD1, RELL2, GZMB, DGCR5, ACAA1, SCARB1, COL6A1, SPHK1, DELE1, UFSP1, KCNJ15, TXNDC2, AANAT, RARA, DNPEP, TSKU, MYH13, MMS19, NF2, KRTAP4-9, NRBP1, SLAMF8, LOC100506431, MCCC2, PSORS1C1,
EIF2AK4, FKBP8, ATF6, AMT, ATXN1, TBC1D22A, CNNM2, FASTK, ABHD16B, DEFB124, LOC283335, PLAAT5, TOM1L2, SHFL, CCDC170, GAS8-AS1, WAS, RARRES2, OGDH, GRK6, ZBTB7A, PLAAT2, PSORS1C2, FLJ35816, CACNG2,
MRPL40, HADHB, PLCB3, LOC255654, POLR3C, RHOA, CIB3, CSNK1G2-AS1, ORAI3, SHH, CCDC185, SAR1B, PRKCA, PRB4, ARHGAP31, CD74, RFT1, RUNX1, FKBP14, ASIC1, ELMOD3, GMPPA, EIF3A, UCA1, PRRX2,
ITGA5, RARG, PPA1, ECD, GPR68, INHA, ARSA, LOC100506476, LOC100505564, SCAND2P, PTCD2, ABHD6, ZBTB7C-AS2, SLC35F6, NDUFS4, HIGD2A, BPIFA4P, FOXN1, GPD1L, ASAH1, PDLIM7, KIF1C, SLC25A1, GPR137, PPP2CB,
POLDIP3, SLC7A8, CD82, GHRL, ZCCHC13, PSG4, AFAP1L1, IHH, IFNB1, CD2, PDZK1IP1, LNPEP, CHST3, SPTA1, RNF181, ITPKC, TP53RK, KRTAP3-1, NPB, OGFOD3, ARFGAP1, PRRC1, SLC25A41, SND1, MRC2,
BCL3, GSK3A, POM121L12, ETV5, PFDN1, GPR27, CTSB, IL27RA, SSR2, HBG2, CHI3L2, ATG7, KPLCE, ADCY8, B4GALT7, PAPOLB, LY9, TMEM239, DGCR11, KIR3DL1, KLHL17, BMP1, IMP3, CDK6, CHST8,
NGLY1, RGS10
